positive regulation of developmental growth
Homo sapiens, Harmonizome dataset GO Biological Process Annotations 2025

Any process that activates, maintains or increases the rate of developmental growth. (Gene Ontology, GO_0048639)

Link: http://amigo.geneontology.org/amigo/term/GO:0048639
Set type: biological process
Association: gene-biological process associations from curated gene annotations
Measurement: association by literature curation

Genes (51):
CPNE6, ACTN3, PLAA, FYCO1, SEMA7A, MAPT, SYT2, BDNF, RASAL1, GHSR, SHTN1, SYT17, NACA, RNF157, SEMA4D, GHRL, SYT3, DLL1, CPNE9, ITSN2, LEP, GH1, MACF1, SMURF1, PLCB1,
GHR, GOLGA4, TWF2, NTN1, ZP3, INSR, POU4F2, GHRH, GHRHR, BCL11A, LIMK1, SYT1, CPNE5, NEDD4L, SYT4, ISLR2, RIMS1, MAP3K13, ZFYVE27, AGRN, CDKL5, PPIB, UNC13A, RIMS2, L1CAM,
AGR2
